microRNA set: HSPBP1
Species: Homo sapiens
Database: miEAA, miRTarBase mature

microRNAs (5):
- hsa-miR-125b-5p
- hsa-miR-16-5p
- hsa-miR-484
- hsa-miR-7-5p
- hsa-miR-92a-3p
